# GNF-PF-4576

Organism: Homo sapiens
Source: DGIdb

Targets (4):
- KDM4A (lysine demethylase 4A): DTC
- GMNN (geminin DNA replication inhibitor): DTC
- EHMT2 (euchromatic histone lysine methyltransferase 2): DTC
- APAF1 (apoptotic peptidase activating factor 1): DTC
